# ribitol-5-phosphatase activity

Organism: Saccharomyces cerevisiae S288C
Source: Gene Ontology annotations
Aspect: molecular function
Evidence codes: IBA biological aspect of ancestor; IDA direct assay; IEA electronic annotation

Catalysis of the reaction: ribitol-5-phosphate + H20 = ribitol + phosphate.

Genes annotated directly (1):
- PYP1 (putative phosphoric monoester hydrolase): enables, IDA PMID:30240188; IBA; IEA

Identifier: GO:0110130
Parent terms: is a phosphatase activity
